Organism: Sus scrofa
Source: Gene Ontology annotations
Aspect: molecular function
Evidence codes: IBA biological aspect of ancestor; IEA electronic annotation

Genes annotated directly: enables, IBA; IEA (5):
- KCNK4
- TMEM175 (transmembrane protein 175)
- KCNK10
- KCNK3
- KCNK1

Genes annotated directly: enables, IBA (11):
KCNK6 KCNK16 KCNK7 A0A5G2RAL2 KCNK5 KCNK15 KCNK13 KCNK9 F1SSK0 KCNK17 KCNK12

GO term: potassium ion leak channel activity
Enables the transport of a potassium ion across a membrane via a narrow pore channel that is open even in an unstimulated or 'resting' state.
Identifier: GO:0022841
Parent terms: is a potassium channel activity; is a leak channel activity
